GO term: osmolarity-sensing monoatomic cation channel activity
Species: Sus scrofa
Database: Gene Ontology annotations
Description: Enables the transmembrane transfer of a monoatomic cation by a channel that opens when a change in the osmolarity occurs in the extracellular space of the cell in which the cation channel resides.
Identifier: GO:1990760
Parent terms: is a osmosensor activity; is a monoatomic cation channel activity; is a gated channel activity
Aspect: molecular function
Evidence codes: IEA electronic annotation

Genes annotated directly: enables, IEA (5):
- TMEM63A (transmembrane protein 63A)
- PKD2L1 (polycystin 2 like 1, transient receptor potential cation channel)
- SCN7A (sodium voltage-gated channel alpha subunit 7)
- TMEM63C (transmembrane protein 63C)
- TMEM63B (transmembrane protein 63B)
